Gene list: ddc
Species: Homo sapiens
Database: Harmonizome dataset GeneRIF Biological Term Annotations
Description: dopa decarboxylase (aromatic L-amino acid decarboxylase). The encoded protein catalyzes the decarboxylation of L-3,4-dihydroxyphenylalanine (DOPA) to dopamine, L-5-hydroxytryptophan to serotonin and L-tryptophan to tryptamine. Defects in this gene are the cause of aromatic L-amino-acid decarboxylase deficiency (AADCD). AADCD deficiency is an inborn error in neurotransmitter metabolism that leads to combined serotonin and catecholamine deficiency. Multiple alternatively spliced transcript variants encoding different isoforms have been identified for this gene. [provided by RefSeq, Jun 2011] (NCBI Entrez Gene Database, 1644)
Set type: biological term
Association: gene-biological term associations from literature-supported statements describing functions of genes
Measurement: association by literature curation

Genes (7):
- DCC (DCC netrin 1 receptor)
- DDC (dopa decarboxylase)
- COMT (catechol-O-methyltransferase)
- MIR145 (microRNA 145)
- DRD4 (dopamine receptor D4)
- BRAF (B-Raf proto-oncogene, serine/threonine kinase)
- DRD2 (dopamine receptor D2)
